# sNPF neuron

Organism: Drosophila melanogaster
Source: Alliance of Genome Resources curated wild-type expression

Any neuron (FBbt:00005106) that is capable of some peptide hormone secretion (GO:0030072) and expresses sNPF (FBgn0032840).

Genes expressed here (1):
- sNPF (short neuropeptide F precursor): (adult stage, in situ reporter) PMID:35176227

Further genes annotated to more specific terms (104):
Bx, Rdl, Or33c, DIP-eta, DAAM, Clk, tap, Or67d, SLC22A, dnc, brp, upd1, acj6, Shaw, dbr, ey, Or22a, ITP, Srrm1, Or85e, CkIIalpha, 5-HT1A, slgA, fru, Or43a,
pdm3, Pdf, Ten-m, Ten-a, Or82a, Gfrl, Fer1, Or56a, CCHa1-R, Or85f, Pura, dimm, dsx, scb, mGluR, Or46a, nmo, ppk23, Xbp1, Tk, Or71a, cyc, Oamb, DIP-theta, Src64B,
Tab2, Pdp1, Pdfr, ChAT, Orco, neur, IP3K2, lncRNA:let7C, NPF, dpr9, per, cry, dome, mir-let7, bun, Or65a, Or65c, cwo, dpr2, Or85d, Rgk1, DAT, ATP8B, amos, Lkr,
Or49a, sick, Hr51, elav, dpr8, Fas2, dpr3, dpr11, Eip93F, rn, Rh7, Crz, tim, FMRFa, crc, Or42a, Or47b, DIP-delta, dpr10, Or65b, for, ppk25, Mef2, sca, l(2)Mai179,
Dad, Lk, Or22b, vri

Identifier: FBbt:00048378
Parent terms: is a peptidergic neuron; is a neurosecretory neuron
Child terms with annotated genes: adult s-LNv neuron (32); adult ipc-1 neuron (6); adult ipc-2a neuron (4); adult gamma Kenyon cell (2); larval corazonin neuron of pars lateralis (1); adult olfactory receptor neuron Or65 (3); adult olfactory receptor neuron Or22 (4); adult olfactory receptor neuron Or67d (5); adult olfactory receptor neuron Or33c/85e (2); adult olfactory receptor neuron Or71a (2); adult olfactory receptor neuron Or42a (2); adult olfactory receptor neuron Or82a (2); adult olfactory receptor neuron Or43a (3); adult olfactory receptor neuron Or85d (2); adult olfactory receptor neuron Or46aA (1); adult olfactory receptor neuron Or49a/85f (3); adult olfactory receptor neuron Or47b (19); adult olfactory receptor neuron Or56a (1); alpha/beta Kenyon cell (29)
